# RNA export from nucleus

Organism: Homo sapiens
Source: Harmonizome dataset GO Biological Process Annotations 2023
Set type: biological process
Association: gene-biological process associations from curated gene annotations
Measurement: association by literature curation

The directed movement of RNA from the nucleus to the cytoplasm. (Gene Ontology, GO_0006405)

Genes (66):
AGFG1, ALKBH5, ALYREF, CASC3, CHTOP, DDX19B, DDX25, DDX39A, DDX39B, EIF4A3, FMR1, FYTTD1, GLE1, HHEX, HNRNPA1, HNRNPA2B1, MAGOH, MAGOHB, MCM3AP, NCBP1, NCBP2, NCBP3, NPAP1, NUP107, NUP133,
NUP153, NUP155, NUP160, NUP188, NUP214, NUP62, NUP85, NUP88, NUP98, NXF1, NXF2, NXF3, NXF5, NXT1, NXT2, POM121, POM121B, POM121C, POM121L2, RAE1, RAN, RBM15B, RBM8A, SARNP, SMG1,
SMG5, SMG6, SMG7, SRSF3, THOC1, THOC2, THOC3, THOC5, THOC6, THOC7, TPR, UPF1, UPF2, XPO1, XPO5, YTHDC1

Link: http://amigo.geneontology.org/amigo/term/GO_0006405
